Organism: Homo sapiens
Source: Enrichr library Jensen TISSUES
Set type: genes or proteins expressed in a tissue or cell type
Resource: http://tissues.jensenlab.org/

Genes (31):
ASCL1 BMP4 COPS2 FAM177A1 GATA4 GLI2 HMG20B HOXD4 HSA-MIR-124-3P LYRM1 MEF2A MEF2C MEOX1 MYOD1 NANOG NDN NES NEUROD1 NEUROD2 NEUROG1 NIF3L1 NKX2-5 NR2F1 PAX3 POU3F2
POU5F1 RARS1 SOX2 ZNF326 ZNF462 ZNF536

Gene list: P-19_cell
